Organism: Homo sapiens
Source: Enrichr library GeneSigDB
Set type: gene signatures transcribed from tables of published papers
Resource: https://pubmed.ncbi.nlm.nih.gov/22110038/

Genes (183):
ATG13, TMEM80, BTG1, PHF20L1, ARHGEF6, CD69, TMEM131L, DGKA, PPP2R5C, BPNT2, SLAIN2, SNORD58, FOXP1, UTS2R, BCORL1, GJD2, CYSRT1, AC104667.3, ARF1, WAC, TJP2, ARHGAP15, USP9X, LBH, CD28,
ZFP36L2, AC021593.3, FCMR, IPCEF1, CSRP1, GLMN, PRKCQ, HIVEP2, RAC2, PIK3IP1, TBC1D16, AFF3, CTA-282F2.3, NR1D2, BCKDK, LKAAEAR1, WHAMM, U6, DAP, KLK4, FNIP1, OXER1, AP001011.2, GNG2, UBL4B,
RNPC3, FYN, SEPTIN8, SLC39A13, TTC8, RP11-5N23.2, DMWD, EMB, ZMYM5, BATF3, PRKACB, FUBP1, SPIN2A, TAPT1, IGF2BP3, RUFY1, DNPEP, SEPTIN1, TMED9, PRELP, FNTB, BTAF1, LRRC4, ZNF407, CNOT6L,
BACH2, MAPKAPK5-AS1, CGGBP1, ANXA5, RNF44, SELL, RP11-641D5.1, PPWD1, KANK2, SLC38A10, CYTIP, GATA1, WDFY3, MS4A1, ITK, POM121L12, CDH22, TBX19, NAGA, PNISR, ATP2A3, COQ7, EVI2A, IL16, KMT2E,
ZNF397, SENP6, MBD1, ADORA2B, LCK, TGM6, NPR3, PAX8, ABLIM1, TASOR2, OFD1, ZNF674, CCND3, KPNA5, MBNL1, NFATC3, SESN3, SLC35F6, CTD-2061E19.5, RAB35, NANS, ADD3, TMEM105, UTP3, AC008865.2,
PPM1F, SCML4, LINS1, RPS6KC1, TMEM120B, AC108084.1, KLF12, RP11-700H6.1, SEC61A1, MCUB, AGPAT5, TTC39C, CERCAM, ANAPC16, CDS1, MGST3, PABPC1, NUTM1, SMARCC1, G6PC3, PSIP1, MADCAM1, RICTOR, CD52, RELCH,
IFI27L1, ATM, GSDMB, THAP8, SBDSP1, ARID1B, MCUR1, TLX1NB, RP11-2A4.3, HECA, LTB, USP47, PPP1R2, ADD2, LMNA, SNORA21, PDPK1, EMC7, SLC38A1, DUSP16, RHOD, TBC1D8, SNRPN, PDCD4, DEF6,
PRPH, RP11-139J15.2, MFN1, RP6-218J18.2, AC104082.2, KIF1B, PRR35, CCR6

Gene set: 17284527-TableS4
Study: PMID:17284527
